ZNF669 (zinc finger protein 669)
Homo sapiens, ChEA3 tissue library, breast

Content: genes co-expressed with the factor in samples of this tissue

Co-expressed genes (300):
AC110926.4 PNLIPRP1 ZNF850 DHODH LA16C-431H6.6 RP11-52B19.10 ZNF442 CTC-281F24.3 ZNF492 RP11-483G21.3 SGSM1 ZNF283 OTUD6A ZNF556 RP1-296G17.3 METTL6 RP11-209M4.1 DNAJC24 AL049794.1 CXorf38 IDO2 C10orf143 LPO MKRN3 TMEM116
SLC24A4 DGKB TYW5 GUSBP3 AC010886.2 AL354828.1 ZNF724 CTD-2245F17.3 ZRANB3 KLF2P4 ASB18 SIGLEC10 ABRAXAS1 NLRP11 SNX29P2 CHRNA7 MOGAT3 ANKUB1 ZNF490 RP11-570L14.1 SAG ZNF570 MAS1 ZNF665 MTFMT
ZNF674 AL354828.2 CA5A CRX ZNF430 ZNF793 WNT9B MAST1 RAX2 DNAL1 ZNF726 LRRC57 AP4S1 TMEM266 RP11-111M22.2 ZNF765 GOLGA2P11 SLC25A34 RP11-58E21.1 DTWD2 ZNF969P HOATZ ZNF8 CFAP221 THAP6
TIAM2 SSX13P BNIP3P37 PAPOLG IFT56 ZNF567 CRIPTO3 ZNF90P3 ZNF347 MMS22L CDHR4 GEMIN6 SLC16A10 XPNPEP3 CACNG8 ZNF620 TMEM192 RP11-760D2.13 CCNB3P1 RP11-10O17.1 ZNF551 IGHVII-23-1 ZNF774 CTD-3088G3.8 MTO1
DACT3 KCNA7 CASP16P METTL2B CTD-2521M24.4 OLA1P3 LGI1 PRR19 ZNF716 ZFP82 RP11-339B9.1 MCF2L2 RAD51D ZNF675 CA5B WBP2NL ADAM3A RPS6KA5 PLCXD1 LRRC19 NANOG KIAA1958 HYKK GPR82 MORN3
ZNF766 ST6GAL2 SSX3 ZNF250 ZNF554 GTF2IP7 ODCP CTD-2501B8.1 SLC36A2 MEIOC AP006285.1 AP006285.2 RPL23AP66 MTCO1P25 MYCBPAP COX18 DNAI4 RP1-217P22.2 MRPS17P1 RP11-252A24.2 ZFP30 VSIG1 DNAJC5B RP13-130D24.1 YBX1P1
EIF3EP2 ZNF440 TMEM130 RP11-722G7.1 RP11-308D16.2 SEC14L6 WDR17 WDR31 MITD1 AC025335.1 FAM153B HSD17B2 SLC9A7P1 RP11-1348G14.1 ZC3H12D LRRC36 NPAP1 RRP12 CCDC163 MISO1 SCAI SLC47A1 TCF23 WASHC2EP ATP1A4
ATP6V0A2 NOS1 DPY19L2P2 GABPB2 TMEM236 USP9YP3 LCTL ZNF713 RP13-198D9.4 DUSP28 ZNF891 SENP8 SLC30A2 ZBTB25 ZNF549 GRAMD4P7 CCDC38 CYP17A1 MRLN GUSBP5 HINFP NXNL2 HAUS3 CASP8 RBM23
PRDM5 AGBL1 RILPL2 ZNF225 PUS10 ZNF813 MYL10 ACBD7 NOL9 UBE2Q2P2 LDHBP1 CREG2 HLA-L BNIP3P28 SAMD3 ZNF876P SCN3B OR7D2 PCDHGA6 ZNF714 UPB1 PCDHGA8 ZNF844 RP11-466F5.6 ATP1B4
DDX50P1 NLRP12 ZNF684 ZNF708 RAD9B ANKS4B ZNF568 AFG2A DRAXIN PUS1 OR6K1P FBXO48 MOCS3 ZNF695 CFAP97D1 RP11-169L17.3 ELP4 GALR1 ZNF738 YBX1P3 IFT38 RP11-401N16.2 SLC19A4P INGX AC111200.2
C5AR2 EFCAB11 ZFP14 CA6 HAP1 LHFPL5 LRRC2 BCL2L15 C2orf92 HMGB1P8 FASLG SPN STEEP1 ANKRD44 RP11-444E17.6 ANKLE1 IGLON5 ZNF829 SLC51A SKA1 MPLKIP CHAF1B CYP20A1 CTC-559E9.6 ZNF383
NME6 PPP5D1P ZNF483 MAP3K15 KLRD1 RIPPLY3 ABHD18 NPIPB8 NUTM2G ZNF619 ZNF616 CATSPERG MTRF1 WSCD1 SANBR WHAMM NKAP NPY6RP RP11-266I3.1 SYT5 CCDC81 ATCAY MS4A10 PSPN AC010287.1
